HPO Gene-Disease Associations
Organism: Homo sapiens
Source: Harmonizome
Phenotype-causing gene mutations of human phenotypes from disease knowledgebases

nail pits: IKBKG, LPAR6, MSX1, TERC, TINF2, TP63
  Small (typically about 1 mm or less in size) depressions on the dorsal nail surface. (Human Phenotype Ontology, HP_0001803)
alopecia totalis: RIPK4
  Loss of all scalp hair. (Human Phenotype Ontology, HP_0007418)
bipartite calcaneus: FLNA, FLNB
  A two-part calcaneus, a finding that probably results from delayed coalescence of two primary calcaneal centers of ossification. (Human Phenotype Ontology, HP_0008127)
cavum septum pellucidum: DOK7, NSD1, PIK3CA, RAPSN, RBM8A
  Space enclosed within the laminae of the septum pelludicum, the membranous partition that seperates the frontal horns of the ventricle. (BRENDA Tissue and Enzyme Source Ontology, BTO_0003447)
lumbosacral meningocele: BMPER, SC5D
lobulated tongue: C2CD3, DDX59, MKS1, OFD1, TCTN3
  Multiple indentations and/or elevations on the edge and/or surface of the tongue producing an irregular surface contour. (Human Phenotype Ontology, HP_0000180)
fused fourth and fifth metacarpals: FGF16, HOXD13, SMOC1
impaired vibration sensation at ankles: PRKCG
  A decrease in the ability to perceive vibration at the ankles. Clinically, this is usually tested with a tuning fork which vibrates at 128 Hz and is applied to the malleoli of the ankles. (Human Phenotype Ontology, HP_0006938)
6 metacarpals: HOXD13, LMBR1
cuboidal metacarpal: GDF5
  Severely shortened metacarpal with a cuboidal appearance. (Human Phenotype Ontology, HP_0006011)
chorioretinopathy: CLCN2, KIF11, TUBGCP6
stippled chondral calcification: ABCD3, PEX5
scleroderma: PAH, UROD, UROS
  A rheumatic disease and collagen disease that involves the abnormal growth of connective tissue, which supports the skin and internal organs. (Human Disease Ontology, DOID_419)
hypomimic face: ATP1A3, CC2D1A
  A reduced degree of motion of the muscles beneath the skin of the face, often associated with reduced facial crease formation. (Human Phenotype Ontology, HP_0000338)
wide-cupped costochondral junctions: FGFR3
hypocalcemic seizures: CYP27B1, TBCE, VDR
misalignment of incisors: ALX3, ANKRD11, ATRX
  Misaligned incisor. (Human Phenotype Ontology, HP_0011062)
lumbar hemivertebrae: FGFR1
  Absence of one half of the vertebral body in the lumbar spine. (Human Phenotype Ontology, HP_0008439)
dysplastic iliac wings: MATN3
hyperpigmentation in sun-exposed areas: HPS1, OCA2, UROD
hypoproteinemic edema: TMPRSS15
  An abnormal accumulation of fluid beneath the skin, or in one or more cavities of the body because of decreased osmotic pressure of plasma (hypoproteinemia). (Human Phenotype Ontology, HP_0007609)
membranoproliferative glomerulonephritis: C1QA, C1QB, C1QC, C3, PGM3
pelvic kidney: SLX4, STRA6
  A developmental defect in which a kidney is located in an abnormal anatomic position within the pelvis. (Human Phenotype Ontology, HP_0000125)
supraauricular pit: TFAP2A
  Benign congenital lesion of the supraauricular soft tissue consisting of a blind-ending narrow tube or pit. (Human Phenotype Ontology, HP_0008606)
platyspondyly (childhood): B3GALT6, COL11A2, COL2A1, PCYT1A
pugilistic facies: COL2A1
  Coarse facial features reminiscent of those of a boxer. (Human Phenotype Ontology, HP_0000339)
slender metacarpals: IHH, SCARF2
  Decreased width of the metacarpal bones (that is, reduced diameter). (Human Phenotype Ontology, HP_0006236)
polyarticular arthropathy: MEFV
cholesteatoma: EYA1
elliptocytosis: EPB41, GATA1, SLC4A1, SPTA1, SPTB
  hematologic disorder in which an abnormally large number of erythrocytes are elliptical rather than the typical biconcave, disc shape (Mammalian Phenotype Ontology, MP_0009547)
